Organism: Danio rerio
Source: Alliance of Genome Resources curated wild-type expression
Aspect: zebrafish anatomy

Genes expressed here (1):
- dbx1a (developing brain homeobox 1a): (Pharyngula:Prim-15, RNA in situ) PMID:7907015

Structure: cephalic flexure
Ventral bend in the brain occurring caudal to the adenohypophyseal placode.
Identifier: ZFA:0001640
Synonyms: ventral flexure
Parent terms: is a neuraxis flexure; part of brain
